ethanolamine kinase activity
Danio rerio, Gene Ontology annotations

Catalysis of the reaction: ATP + ethanolamine = ADP + 2 H+ + phosphoethanolamine.

Identifier: GO:0004305
Parent terms: is a kinase activity; is a phosphotransferase activity, alcohol group as acceptor
Aspect: molecular function
Evidence codes: IBA biological aspect of ancestor; IEA electronic annotation

Genes annotated directly (2):
- chka (choline kinase alpha): enables, IEA; IBA
- etnk1 (ethanolamine kinase 1): enables, IEA; IBA
